GO term: protein catabolic process
Species: Drosophila melanogaster
Database: Gene Ontology annotations
Description: The chemical reactions and pathways resulting in the breakdown of a protein by the destruction of the native, active configuration, with or without the hydrolysis of peptide bonds.
Identifier: GO:0030163
Synonyms: cellular protein breakdown; cellular protein catabolic process; cellular protein catabolism; cellular protein degradation; protein breakdown; protein catabolism
Parent terms: is a macromolecule catabolic process; is a protein metabolic process
Child terms with annotated genes: protein quality control for misfolded or incompletely synthesized proteins (10); glycoprotein catabolic process (15); protein catabolic process in the vacuole (1); proteasomal protein catabolic process (276); modification-dependent protein catabolic process (343); mitochondrial protein catabolic process (3); lipoprotein catabolic process (1); insulin catabolic process (1)
Aspect: biological process
Further genes annotated only to more specific terms: 352
Evidence codes: IBA biological aspect of ancestor; IDA direct assay; IEA electronic annotation; IMP mutant phenotype; ISS sequence or structural similarity

Genes annotated directly (13):
- Kpc1 (Kip1 ubiquitination-promoting complex subunit 1): involved in, IBA; IEA
- fzy (fizzy): involved in, IMP PMID:12082076
- ClpX (Caseinolytic protease chaperone subunit): involved in, IMP PMID:28814717; IBA
- fzr (fizzy-related): involved in, IMP PMID:12082076; IDA PMID:28041905
- Cul1 (Cullin 1): involved in, IMP PMID:24068890; IEA
- APC4 (Anaphase Promoting Complex subunit 4): involved in, IDA PMID:28041905
- CtsL1 (Cathepsin L1): involved in, IMP (occurs in autolysosome) PMID:33112206; IBA
- IKKbeta (I-kappaB kinase beta): involved in, IDA PMID:11018014
- ClpP (Caseinolytic protease proteolytic subunit): involved in, IMP PMID:28814717
- Cdc16 (Cell division cycle 16): involved in, IMP PMID:28041905
- key (kenny): involved in, IDA PMID:11018014
- Fbxl7 (F-box and leucine-rich repeat protein 7): involved in, IMP PMID:25256343
- Cul6 (Cullin 6): involved in, ISS

Genes annotated directly: involved in, IEA (31):
- Prosbeta2R2 (Proteasome beta2 subunit-related 2)
- Npl4 (Nuclear protein localization 4)
- Prosalpha1R (Proteasome alpha1 subunit-related)
- Prosalpha4T2 (Proteasome alpha4 subunit, Testis-specific 2)
- CG12084 (uncharacterized protein)
- Prosalpha3T (Proteasome alpha3 subunit, Testis-specific)
- Prosalpha6T (Proteasome alpha6 subunit, Testis-specific)
- Prosalpha4 (Proteasome alpha4 subunit)
- Prosbeta4 (Proteasome beta4 subunit)
- Prosalpha3 (Proteasome alpha3 subunit)
- Prosbeta5R1 (Proteasome beta5 subunit-related 1)
- Cul2 (Cullin 2)
- Prosbeta2R1 (Proteasome beta2 subunit-related 1)
- Prosbeta5 (Proteasome beta5 subunit)
- Prosbeta4R1 (Proteasome beta4 subunit-related 1)
- Prosbeta2 (Proteasome beta2 subunit)
- yip3 (yippee interacting protein 3)
- Ubr1 (Ubr1 ubiquitin ligase)
- Prosbeta1 (Proteasome beta1 subunit)
- Prosbeta5R2 (Proteasome beta5 subunit-related 2)
- Prosalpha5 (Proteasome alpha5 subunit)
- Prosalpha1 (Proteasome alpha1 subunit)
- Prosbeta4R2 (Proteasome beta4 subunit-related 2)
- Prosalpha7 (Proteasome alpha7 subunit)
- Prosbeta7 (Proteasome beta7 subunit)
- Prosalpha2 (Proteasome alpha2 subunit)
- Prosalpha4T1 (Proteasome alpha4 subunit, Testis-specific 1)
- Prosalpha6 (Proteasome alpha6 subunit)
- Lon (Lon protease)
- Prosbeta6 (Proteasome beta6 subunit)
- Prosbeta3 (Proteasome beta3 subunit)

Genes annotated directly: involved in, IBA (9):
CG3107, CtsL3, CtsK2, CtsF, CtsL2, CtsL4, Uch, CtsK1, CtsB
